# N-acetyllactosaminide beta-1,3-N-acetylglucosaminyltransferase activity (GO:0008532)

Organism: Danio rerio
Source: FishEnrichr library GO Molecular Function 2018
Set type: genes annotated to a Gene Ontology molecular function

Genes (11):
- b3gnt2a (UDP-GlcNAc:betaGal beta-1,3-N-acetylglucosaminyltransferase 2a)
- b3gnt2b (UDP-GlcNAc:betaGal beta-1,3-N-acetylglucosaminyltransferase 2b)
- b3gnt2l (UDP-GlcNAc:betaGal beta-1,3-N-acetylglucosaminyltransferase 2, like)
- b3gnt3.4 (UDP-GlcNAc:betaGal beta-1,3-N-acetylglucosaminyltransferase 3, tandem duplicate 4)
- b3gnt5a (UDP-GlcNAc:betaGal beta-1,3-N-acetylglucosaminyltransferase 5a)
- b3gnt5b (UDP-GlcNAc:betaGal beta-1,3-N-acetylglucosaminyltransferase 5b)
- b3gnt7 (UDP-GlcNAc:betaGal beta-1,3-N-acetylglucosaminyltransferase 7)
- b3gnt7l (UDP-GlcNAc:betaGal beta-1,3-N-acetylglucosaminyltransferase 7, like)
- b3gnt9 (UDP-GlcNAc:betaGal beta-1,3-N-acetylglucosaminyltransferase 9)
- si:dkey-160o24
- si:dkey-175m17
